GO term: diadenosine tetraphosphate catabolic process
Species: Caenorhabditis elegans
Database: Gene Ontology annotations
Description: The chemical reactions and pathways resulting in the breakdown of diadenosine tetraphosphate, a derivative of the nucleoside adenosine with four phosphate groups attached.
Identifier: GO:0015967
Synonyms: diadenosine tetraphosphate breakdown; diadenosine tetraphosphate catabolism; diadenosine tetraphosphate degradation
Parent terms: is a diadenosine polyphosphate catabolic process
Aspect: biological process
Evidence codes: IDA direct assay

Genes annotated directly (1):
- ndx-4 (Bis(5'-nucleosyl)-tetraphosphatase): involved in, IDA PMID:11738085; IDA PMID:12475970
